Organism: Homo sapiens
Source: Rat Genome Database disease ontology annotations
Evidence codes: IAGP association of genotype and phenotype

Genes annotated directly (1):
- ELN (elastin): IAGP from ClinVar; IAGP from ClinVar PMID:10942104; IAGP from ClinVar PMID:11175284; 5 more

Disease: Supravalvar Aortic Stenosis, Eisenberg Type
Identifier: DOID:9002377
Parent terms: is a supravalvular aortic stenosis
